Phenotype: chemical compound accumulation: decreased (phytosphingosine)
Species: Saccharomyces cerevisiae S288C
Database: Saccharomyces Genome Database phenotype annotations
Parent terms: is a chemical compound accumulation: decreased

Genes whose perturbation gives this phenotype (6):
- GNP1 (glutamine permease GNP1): null, classical genetics, myriocin (0.025μM), significant decrease in PHS levels relative to a small, non-significant decrease in wt cells, after  PMID:32845888
- YPK1 (serine/threonine protein kinase YPK1): null, classical genetics, significant reduction in phytosphingosine levels PMID:26634277
- SCH9 (serine/threonine protein kinase SCH9): null, classical genetics, mitochondrial phytosphingosine levels decreased relative to wild-type PMID:29496584
- SWI4 (SBF complex DNA-binding subunit SWI4): null, classical genetics, alpha factor block release, reduction in the levels of phytosphingosine after 75 minutes, during G2 and M phases PMID:34062255
- SWE1 (tyrosine protein kinase SWE1): null, classical genetics, significant reduction in phytosphingosine levels PMID:26634277
- MDM1 (Mdm1p): null, classical genetics, synthetic complete (SCD), significant reduction in the abundance of PHS, a long chain base, and the phosphorylated derivative  PMID:42202073
